DBP (Homo sapiens): relations recorded in MSigDB transcription factor motif sets

DBP controls expression of ACAN; ADAMTS9; ADTRP; AFF3; ANK2; ANKRD30BP2; ANKS1B; ARHGAP44; ARHGEF38; ARID4A; ARRB2; ATOSB; ATP11AUN; ATP2C1; ATP4A; ATP5F1B; AUTS2; BARHL1; BEND6; BHLHE41; BPIFB2; BTBD3; BTG1; BTK; C1orf122.
DBP controls expression of CA3; CALCR; CALD1; CCDC30; CD151; CD93; CD96; CDK2AP2; CHST1; CLEC4D; CNN1; COLGALT2; CPN1; CRACR2B; CRY2; DAB2IP; DCDC1; DCHS1; DDX17; DENND2D; DHX29; DHX30; DMD; DNAJA3; DRD3.
DBP controls expression of DUSP6; E2F1; E2F3; EBF2; EFNA5; ELF4; ENHO; EPHA7; EPS8L2; ERG; ERICH5; ESRP2; EVA1A; FABP1; FAM13C; FAM53C; FBXW7; FCGBP; FEZF2; FOXD3; FOXN3; FOXP2; GALK2; GANAB; GARRE1.
DBP controls expression of GBX2; GFI1; GFRA1; GIPR; GLRA2; GOPC; GPC6; GPLD1; GPM6A; GPSM2; GRIK1; GRIN2B; GRPR; HAPLN1; HECTD2; HOXA2; HOXA3; HS3ST3A1; IGFALS; IGSF9B; IL10; IL18; IL1RAPL1; IMP3; ITGA10.
DBP controls expression of ITGB3BP; ITIH1; ITIH6; ITPKB; ITPR3; ITSN2; JADE1; JARID2; JPH4; KCNIP3; KCNQ1; KCTD6; KIRREL1; KLF3; KLF3-AS1; KLF7; KMT2B; KMT2D; KRT17; KRT31; KRT36; KTN1; LIN54; LMO3; LRRFIP2.
DBP controls expression of LUC7L; MACO1; MACROH2A1; MAGEH1; MAP4K5; MATN4; MBNL1; MBNL2; MCAM; MGAT4B; MICALL2; MIDEAS; MITF; MN1; MNS1; MORF4L2; MSI2; MTREX; MXI1; MYCL; MYLK; MYOZ2; NAA60; NAP1L5; NEUROD2.
DBP controls expression of NFAT5; NFIA; NFIX; NLK; NMRK1; NR1D1; OLFML3; OLIG2; OPALIN; ORAI3; ORMDL3; OTC; OTX2; PACSIN3; PAX2; PCDH11X; PCDH11Y; PCDH17; PCDH8; PCDH9; PDZD2; PLA2G1B; PLAG1; PLXNA2; POU2AF2.
DBP controls expression of PPARGC1A; PPP2R2A; PRMT3; PRMT8; PTCH1; PTPRG; PUM2; PURA; RAB1A; RARG; RBFOX1; RBM47; RBPJL; RELCH; RERE; RFX3; ROS1; RPF2P1; RPL41; RPS27L; RXRB; SCAF11; SCML1; SCUBE1; SEMA6A.
DBP controls expression of SERINC2; SERPINA1; SEZ6; SFSWAP; SFTPC; SKAP1; SLC13A1; SLC25A16; SLC25A51; SLC29A1; SLC2A12; SLC35A2; SLC39A7; SLC5A3; SLC6A9; SLITRK2; SMARCA2; SMURF1; SNX9; SORBS2; SOX14; SOX21; SOX4; SPIB; SPPL2A.
DBP controls expression of SRPK2; STX17; SUN5; SVIL; SYNCRIP; TAB3; TAFA2; TAPBP; TBXAS1; TCF21; TFDP2; TGIF1; THAP11; TIMP4; TLE4; TNFRSF8; TNMD; TOB1; TPMT; TRAPPC14; TRIB1; TSHZ3; TSR1; TSSK3; TYRO3.
DBP controls expression of UBA1; UBALD2; UBE2H; UNC13D; VSIG2; VSNL1; YRDC; ZBTB37; ZC3H10; ZEB2; ZIC5; ZNF282; ZNF334; ZNF385B.
DBP has its expression controlled by FOXO4; LEF1; MAX; MAZ; MYC; MYOG; PITX2; RORA; SP1; TCF3; TFCP2.